Myocardial Infarction, Stroke
Homo sapiens, Harmonizome dataset DisGeNET Gene-Disease Associations

Link: https://www.disgenet.org/browser/0/1/0/C3845502
Set type: disease
Association: gene-disease associations curated from genetic association studies
Measurement: genetic association by data aggregation from genome-wide association and other genetic association studies

Genes (45):
NPR3, PCSK6, RMC1, PCSK9, CYP2C19, UMOD, SERPINA5, GIP, CNR2, PLA2G4A, TYMP, F2, ADAMTS13, DPP4, CCHCR1, SELENBP1, GDF15, IL1B, CRP, PON1, ALB, ALOX5AP, HP, ACE, VWF,
CHDH, POU2F3, F5, ARID4B, APOE, FGB, AGA, LPA, S100A9, TNFRSF10B, SORT1, ARSA, SLC5A2, IL1A, GLP1R, MAS1, ALDH2, OR10A4, HPSE, SHBG
